Organism: Homo sapiens
Source: Harmonizome dataset COSMIC Cell Line Gene Mutation Profiles
Set type: cell line
Association: gene-cell line associations by mutation of gene in cell line
Measurement: gene mutation by data aggregation

Genes (509):
AASS, ABCA5, ABCA8, ABHD2, ABLIM2, ACE2, ACP1, ACSF2, ADAM2, ADAMTS6, ADGRF2P, ADH1A, ADRA2A, ADRA2C, AFAP1L1, AGBL3, AHNAK2, AKT1, ALKBH8, ALMS1, AMOTL1, AMY2B, ANAPC4, ANK1, ANK3,
ANKRD39, ANO6, ANXA4, ARAP2, ARAP3, ARHGAP28, ARHGEF38, ARID1A, ARID1B, ARID3A, ARNT, ASAP1, ASL, ASPM, ASZ1, ATG16L2, ATRN, ATRNL1, B3GAT3, B3GNT7, B4GALNT2, BDP1, BICRAL, BIRC3, BIRC7,
BNC1, BNC2, BSCL2, C4BPB, CA10, CABS1, CACNA1C, CACNA1G, CACNA1S, CACNG4, CACNG5, CAMK2G, CAPN5, CARMIL2, CCDC47, CCDC66, CCNB3, CD163L1, CD55, CDC20B, CDC42BPG, CELA2A, CELSR2, CFAP91, CGNL1,
CHD7, CHD8, CHIT1, CHPF, CHRDL1, CHRM3, CHRNA9, CHST4, CLDN24, CLP1, CLU, CNGB3, CNTN5, COBLL1, COIL, COL15A1, COL24A1, COL9A1, CORO7, CPAMD8, CPAP, CPLX2, CRYGB, CRYZ, CSMD3,
CSNK1G1, CTRC, CTTNBP2, CYLD, DBF4, DBNDD2, DCC, DDX12P, DDX60L, DHX33, DHX37, DMAC2, DMP1, DMRT2, DNAH14, DNAH6, DNAH7, DNAH9, DNAJA1, DNAJC30, DNER, DNMT3A, DOCK1, DOCK11, DPH1,
DPYD, DRC11, DSG1, DSG3, DSG4, DTX2, DUSP21, DVL1, DYNC1I2, DZANK1, EHMT1, EIF3G, ELP1, EML6, EPHA10, EPHX1, EPN2, ERN2, EXO5, EXOC8, FAM131C, FAM47C, FAM78B, FAT3, FBLIM1,
FBXL6, FCGBP, FCRL3, FCRL5, FFAR4, FGF6, FGR, FITM2, FLAD1, FLG, FOCAD, FOXA2, FOXR2, FREM2, FRMPD4, FTHL17, GABPB2, GABRA4, GABRA5, GAK, GAS7, GASK1B, GBX1, GCA, GEMIN4,
GGA3, GGT5, GJD4, GLI3, GLI4, GLIPR1, GLIPR1L1, GLMN, GNAS, GNB1, GNL3L, GOLGA6C, GOLGA8F, GOLGA8IP, GPN3, GPR149, GPR32, GRAMD1A, GRB14, GRID2, GRIK2, GRM1, GSE1, GTF3C1, GUCY2D,
H2AC7, HCN1, HECTD1, HECTD2, HEPH, HGF, HMCN1, HOOK2, HP, HSD17B3, HSP90B1, HSPBAP1, HSPG2, HTR7, HTRA1, HYCC2, IFIH1, IFNA6, IGF1R, IGSF10, IGSF3, IL17RA, IL17RE, INO80D, INPP4A,
INPP4B, IQCN, IQSEC3, IRS4, ITGAX, ITGB4, ITIH6, JAK2, KATNIP, KCNJ12, KCNK2, KDM1A, KIAA0232, KIF5B, KL, KLC4, KLHDC7A, KLHL2, KRT16, KRT28, KRTAP5-2, LAMC1, LARS2, LCP1, LCT,
LDHD, LHFPL6, LILRA4, LILRB2, LIN54, LONP1, LRATD1, LRRCC1, LSM14B, LYPD6B, MAGI2, MAML3, MAP2, MARK2, MATN1, MCFD2, MGA, MICALL1, MICU2, MIOS, MMP20, MOGAT1, MPPED2, MPV17L2, MPZ,
MTA2, MUC16, MUC19, MUC4, MYH3, MYH4, MYO10, MYO16, MYOM2, MYT1L, NAA16, NAMPT, NARS1, NCAPH2, NEB, NECAP2, NECTIN2, NEFM, NEUROD1, NFAT5, NFE2L2, NFE2L3, NIPBL, NLRP2, NPAS3,
NPHP3, NT5E, NTN3, NTPCR, NUDT9, NUP188, OBSCN, ODAD2, OR1F1, OR2G3, OR4C16, OR51F2, OR51S1, OR52A5, OR5J2, OR5T2, OR8B2, OR8B8, OSBPL1A, OSBPL9, OTUD4P1, OTX1, OXSR1, PAF1, PAK6,
PALM2AKAP2, PARD6B, PCDH15, PCDH7, PCDHB16, PCDHGC4, PCGF6, PCLO, PDE4DIP, PDHB, PDIA2, PDLIM1, PGK1, PHF8, PHLDB1, PHLDB2, PIK3R1, PKD1L2, PKHD1L1, PKP4, PLAT, PLCG2, PLPP6, PLXNA1, PLXNB1,
PNN, PODXL, POLE, POLR1A, POMC, POTED, PPHLN1, PPP1R12A, PPP1R26, PRAMEF12, PREX2, PRKD1, PRMT5, PRSS22, PTEN, PTGDR, PTGS2, PTPRK, PUM1, PXDN, R3HDM2, RAB39B, RAD51AP1, RAF1, RBM12,
RBM27, REEP6, RETSAT, RGS20, RGS3, RGS7BP, RHD, RIPK4, ROBO1, RPGR, RPH3A, RPL29P12, RTN4, RYR2, RYR3, SAMSN1, SCAP, SCARA3, SCN1A, SCUBE2, SEC14L1, SEC23IP, SELENOP, SEMA3G, SEMA7A,
SERPINB12, SH3GL1, SIGLEC7, SIRT6, SKP2, SLC10A1, SLC18A3, SLC22A1, SLC22A12, SLC38A5, SLC39A3, SLC67A2, SLC7A2, SLC9C1, SLCO5A1, SLITRK4, SMAD3, SNTB1, SPAG1, SPAST, SPATA21, SPEG, SPP2, SPTBN2, SS18L1,
STAB1, STIM2, STK17B, STXBP2, SUN2, SYPL2, TACR3, TAF8, TAS2R31, TBCD, TBL3, TBX1, TBX6, TBXA2R, TCEAL1, TCEANC, TCERG1L, TCHH, TECTB, TEX11, TG, TLN2, TM2D1, TMEM212, TMEM39A,
TMEM87B, TMOD1, TNFRSF10C, TNFRSF11B, TNFRSF21, TOGARAM2, TP63, TPPP2, TPR, TRIM67, TRIP11, TRPA1, TRPV6, TRRAP, TSC1, TTN, UACA, UBA1, UBA7, UGT2B7, ULK1, USP29, USP8, UTF1, UTP4,
VILL, VRTN, VSTM2B, VWA5A, WDFY3, WDR24, WDR54, WDR90, WNK2, WWC3, XDH, XRRA1, ZACN, ZC2HC1A, ZC3H7B, ZDBF2, ZGLP1, ZIC3, ZIM2, ZNF107, ZNF350, ZNF407, ZNF462, ZNF584, ZNF607,
ZNF616, ZNF628, ZNF677, ZNF681, ZNF778, ZNF827, ZNF830, ZNF91, ZNG1A

Set: MES-SA
disease: uterine sarcoma (Cell Line Ontology, CLO_0007677)
